GO term: positive regulation of pancreatic trypsinogen secretion
Species: Mus musculus
Database: Gene Ontology annotations
Description: Any process that activates or increases the frequency, rate or extent of pancreatic trypsinogen secretion.
Identifier: GO:1904244
Synonyms: positive regulation of pancreatic trypsinogen release; up regulation of pancreatic trypsinogen release; up regulation of pancreatic trypsinogen secretion; up-regulation of pancreatic trypsinogen release; up-regulation of pancreatic trypsinogen secretion; upregulation of pancreatic trypsinogen release
Parent terms: is a positive regulation of protein secretion; is a regulation of pancreatic trypsinogen secretion
Regulates: positively regulates pancreatic trypsinogen secretion
Aspect: biological process
Evidence codes: ISO sequence orthology

Genes annotated directly (1):
- Mmp13 (matrix metallopeptidase 13): involved in, ISO
